all-trans-retinol dehydrogenase (NAD+) activity
Bos taurus, Gene Ontology annotations

Catalysis of the reaction: all-trans-retinol--[retinol-binding protein] + NAD+ = all-trans-retinal--[retinol-binding protein] + H+ + NADH. Recognizes the substrate both in free form and when bound to cellular-retinol-binding-protein (CRBP1), but has higher affinity for the bound form.

Identifier: GO:0004745
Parent terms: is a alcohol dehydrogenase (NAD+) activity
Aspect: molecular function
Evidence codes: IBA biological aspect of ancestor; IDA direct assay; IEA electronic annotation; ISS sequence or structural similarity

Genes annotated directly (10):
- DHRS7C (dehydrogenase/reductase 7C): enables, IEA; ISS
- HSD17B6 (hydroxysteroid 17-beta dehydrogenase 6): enables, IBA; IEA; ISS
- ADH7 (alcohol dehydrogenase 7 (class IV), mu or sigma polypeptide): enables, IBA; IEA
- SDR16C5 (short chain dehydrogenase/reductase family 16C member 5): enables, IEA
- ADH1C (alcohol dehydrogenase 1C (class I), gamma polypeptide): enables, IBA; IEA
- RDH10 (retinol dehydrogenase 10): enables, IEA
- RDH5 (retinol dehydrogenase 5): enables, IDA PMID:7544779; IDA PMID:7836368; IBA; IEA
- DHRS9 (dehydrogenase/reductase 9): enables, IEA; ISS; IBA
- RDH8 (retinol dehydrogenase 8): enables, IEA; IBA
- RDH12 (retinol dehydrogenase 12): enables, ISS

Genes annotated directly: enables, IBA (4):
A0A3Q1NIN1, DHRS3, RDH16, SDR9C7

Shown not to apply (1):
- AKR1A1 (aldo-keto reductase family 1 member A1): enables, ISS
